hypokalemic alkalosis, familial, with specific renal tubulopathy
Homo sapiens, GenCC gene-disease validity submissions

Identifier: MONDO:0009423

Genes (1):
- KCNJ16 (potassium inwardly rectifying channel subfamily J member 16): definitive (autosomal recessive, ClinGen) PMID:21633011 PMID:28931751
